Compounds and their targets, Probes & Drugs
Organism: Homo sapiens

benzodrocortisone: NR3C2 (agonist; biochemical pActivity 8.13); ARHGAP35 (biochemical pActivity 8.85); NR3C1 (agonist)
RU28318: NR3C2 (antagonist)
ZK112993: NR3C2 (antagonist); PGR (antagonist); NR3C1 (antagonist)
Balcinrenone: NR3C2 (antagonist, modulator; biochemical pActivity 6.4; cellular pActivity 6.45; drug target); NR3C1 (biochemical pActivity 5.6)
FINERENONE: NR3C2 (antagonist; biochemical pActivity 7.74; cellular pActivity 7.75; drug target)
ocedurenone: NR3C2 (antagonist; biochemical pActivity 8.57)
esaxerenone: NR3C2 (antagonist; biochemical pActivity 8.62; cellular pActivity 8.03)
LY-2623091: NR3C2 (antagonist; cellular pActivity 9.48; drug target)
PD084159: NR3C2 (biochemical pActivity 6.03); NR3C1 (biochemical pActivity 7.34)
PD082117: NR3C2 (biochemical pActivity 6.35); NR3C1 (biochemical pActivity 7.42)
PD083920: NR3C2 (biochemical pActivity 6.37); NR3C1 (biochemical pActivity 8.0)
PD084099: NR3C2 (biochemical pActivity 6.89); PGR (biochemical pActivity 7.05); NR3C1 (biochemical pActivity 8.4)
PD063847: NR3C2 (cellular pActivity 6.07); HSD11B2 (cellular pActivity 6.31); HSD11B1 (cellular pActivity 5.94)
Glucocorticoid receptor agonist: NR3C2 (cellular pActivity 6.68); PGR (cellular pActivity 5.92); NR3C1 (biochemical pActivity 8.0; cellular pActivity 7.89)
PD201566: NR3C2 (cellular pActivity 6.76)
MEBUDIPINE: NR3C2 (cellular pActivity 6.9)
CYTOSPORONE B: NR4A1 (biochemical pActivity 4.81; cellular pActivity 6.14)
WAY-300597: NR4A1 (biochemical pActivity 4.96)
ML055: NR4A1 (biochemical pActivity 5.26)
WAY-304544: NR4A1 (biochemical pActivity 5.35); PTPN7 (biochemical pActivity 4.68); HSPA1A (biochemical pActivity 4.45)
Wilforol A: NR4A1 (biochemical pActivity 5.57)
p67phox-IN-1: NR4A1 (biochemical pActivity 5.68)
Nur77 modulator 1: NR4A1 (biochemical pActivity 5.87)
PD192911: NR4A1 (biochemical pActivity 5.93)
PD231955: NR4A1 (biochemical pActivity 6.27)
PD219012: NR4A1 (biochemical pActivity 6.68)
NAPHTHOIC ACID: NR4A1 (cellular pActivity 4.32); NR4A2 (cellular pActivity 4.27); NR4A3 (cellular pActivity 4.25)
NR-V04: NR4A1 (cellular pActivity 6.46)
Nurr1 agonist 7: NR4A1 (cellular pActivity 6.85); NR4A2 (cellular pActivity 7.89); NR4A3 (cellular pActivity 7.16)
compound 108 [PMID: 37918435]: NR4A2 (agonist; biochemical pActivity 5.15; cellular pActivity 5.43)
TECASTEMIZOLE: NR4A2 (biochemical pActivity 4.0); HRH1 (modulator); KCNH2 (biochemical pActivity 7.55; cellular pActivity 7.56)
Nurr1 inverse agonist-1: NR4A2 (biochemical pActivity 4.54; cellular pActivity 5.42)
DESMETHYLASTEMIZOLE: NR4A2 (biochemical pActivity 4.7); KCNH2 (cellular pActivity 9.0)
PARECOXIB: NR4A2 (biochemical pActivity 4.87); LTF (inhibitor); PTGS2 (inhibitor; cellular pActivity 8.3; drug target)
Nurr1 agonist 4: NR4A2 (biochemical pActivity 5.62; cellular pActivity 5.72)
Nurr1 agonist 2: NR4A2 (biochemical pActivity 6.85; cellular pActivity 7.28)
ME43: NR4A2 (biochemical pActivity 6.92; cellular pActivity 7.22); NR4A1 (cellular pActivity 7.4); NR1I2 (cellular pActivity 5.82)
PD242862: NR4A2 (cellular pActivity 3.59)
PD210456: NR4A2 (cellular pActivity 4.05)
PD242342: NR4A2 (cellular pActivity 4.25)
